# dendritic cell migration

Organism: Canis lupus familiaris
Source: Gene Ontology annotations
Aspect: biological process
Evidence codes: IEA electronic annotation

The movement of a dendritic cell within or between different tissues and organs of the body.

Genes annotated directly (1):
- ALOX5 (arachidonate 5-lipoxygenase): involved in, IEA

Further genes annotated to more specific terms (4):
- CCL21 (C-C motif chemokine ligand 21)
- CCR7 (C-C motif chemokine receptor 7)
- GPR183 (G protein-coupled receptor 183)
- CCL19 (C-C motif chemokine ligand 19)

Identifier: GO:0036336
Parent terms: is a mononuclear cell migration
Child terms with annotated genes: dendritic cell chemotaxis (4)
